R3HCC1L (Homo sapiens): relations recorded in MSigDB transcription factor motif sets

R3HCC1L has its expression controlled by E4F1; ELK1; MYB; SP1; ZEB1.